iModulon: Unc_3 iModulon
Species: Streptococcus pyogenes
Database: iModulonDB, dataset modulome
Category: Uncharacterized
Method: independent component analysis of an RNA expression compendium
Expression variance explained: 0.45%

Member genes:
- rluD_1 (SP5448_05345): pseudouridine synthase [Translation, ribosomal structure and biogenesis]
- SP5448_07085: membrane protein [Function unknown]
- SP5448_07145: ABC transporter ATP-binding protein [Function unknown]
- rpmG (SP5448_09190): 50S ribosomal protein L33 [Translation, ribosomal structure and biogenesis]
